Organism: Candidozyma auris
Source: Gene Ontology annotations
Aspect: molecular function
Evidence codes: IEA electronic annotation

Genes annotated directly (1):
- CNB1 (calcineurin regulatory subunit B): enables, IEA

GO term: calcium-dependent protein serine/threonine phosphatase regulator activity
Binds to and modulates of the activity of the enzyme calcium-dependent protein serine/threonine phosphatase.
Identifier: GO:0008597
Parent terms: is a protein phosphatase regulator activity
